# CDK16

Organism: Homo sapiens
Source: miEAA, miRTarBase mature

microRNAs (33):
hsa-miR-6732-5p, hsa-miR-92b-3p, hsa-miR-4308, hsa-miR-146b-3p, hsa-miR-6799-3p, hsa-miR-3173-5p, hsa-miR-139-3p, hsa-miR-4278, hsa-miR-32-5p, hsa-miR-6862-3p, hsa-miR-4716-3p, hsa-miR-18a-3p, hsa-miR-6794-5p, hsa-miR-6805-5p, hsa-miR-4254, hsa-miR-20a-5p, hsa-miR-6747-3p, hsa-miR-6752-3p, hsa-miR-6865-3p, hsa-miR-3620-3p, hsa-miR-7976, hsa-miR-6784-3p, hsa-miR-873-3p, hsa-miR-4768-3p, hsa-miR-665,
hsa-miR-6888-5p, hsa-miR-6840-3p, hsa-miR-33a-5p, hsa-miR-2355-5p, hsa-miR-504-5p, hsa-miR-874-3p, hsa-miR-92a-3p, hsa-miR-744-5p
